# ZNF627 (zinc finger protein 627)

Organism: Homo sapiens
Source: ChEA3, GTEx co-expression library
Content: the 300 genes whose expression follows the factor's most closely across GTEx samples

Co-expressed genes (300):
ZNF442, ZNF136, ZSCAN12, ZNF844, ZNF572, PHF3, DDX50, ZNF665, METTL14, CTDSPL2, PIBF1, TRIM4, CFAP97, ARID4B, POT1, RBM27, ZNF766, ZNF14, ZNF268, KHDRBS1, ZNF148, POLK, VIRMA, CEP120, NUP54,
SP3, U2SURP, LSM14A, SCAF8, PPIL4, ZCCHC7, ZNF564, LATS1, ZKSCAN3, MED17, IRAK1BP1, LENG8-AS1, RBM43, ZNF180, PPIG, SIN3A, UHRF2, C11orf58, ZNF625, NUP160, RBM12B, RSF1, CWC22, TASOR, ZNF891,
RSL24D1, SHPRH, RPL5, ZNF782, DHX40, PHIP, ANKRA2, TMSB15B, IFT52, PARN, ZFAND1, SEC22A, HMGN2, MIB1, EIF3E, MANEA-DT, ZNF791, DCAF17, NIPBL, SENP6, ZNF649, CENPC, TAF1, GTF2A1, EEF1A1,
BCLAF1, RPL22, USP1, CEP44, ZNF140, GUSBP2, ZEB1-AS1, THAP6, XRCC5, METTL16, MSH6, SMARCE1, RPL15, EPC2, ZNF214, JRKL, PAWR, ZNF12, ORC5, ECD, TMA16, ZNF292, TAF2, ZNF19, EIF2S3,
ZNF567, GORAB, ZNF322, ZNF699, ZMYM1, SLC25A21-AS1, YTHDC1, ZNF311, ERCC6L2, SETMAR, NPAT, PRIMPOL, DDX18, C5orf34, RSPRY1, TENT2, ZNF525, CEP57, BICRAL, WDR5B, CLN5, ZXDA, SLC24A1, ZC3H7A, NPM1,
TRAPPC11, ICE2, KANSL1L, CREB1, ZZZ3, SYF2, FAM111A-DT, TCEA1, RPS3A, ZMYM5, KLHL9, ADNP, ZNF44, FBXL3, KRIT1, EIF3H, IQCB1, UPF2, ARMCX5, ZNF573, CWF19L2, NKAPP1, MCM9, ZNF790-AS1, TAF1A,
SEC31A, SUPT16H, ZNF500, ZNF624, ZBTB26, HMGN4, ZNF599, MGA, ELP2, ZNF45, RSRC2, ADPRM, PIK3R4, DIS3, ZNF763, AEBP2, RYK, LTN1, FAM76B, ANKRD36B, SART3, VGLL4, SETDB2, THUMPD2, FBXO4,
RFC1, KMT2E, ZKSCAN8, ABRAXAS1, CEP135, CNTLN, SEC24B-AS1, TASP1, RSBN1L, SS18, ZNF512, BDP1, SAV1, WASHC4, ESCO1, STAG2, ZNF397, LINC00630, FKBP7, ZNF225, UGDH-AS1, LUC7L2, PHC3, VPS13B, WDR35,
OSBPL9, DCAF16, ATP11C, SPICE1, CHD6, TMEM267, IPO8, SEC14L1P1, ZSCAN23, RPL7, ZNF527, XPC, AASDH, PMS2P3, ERLIN2, MON2, RBMX, TMF1, XPO1, TCTN3, SUZ12, ZNF737, MTREX, ZNF736, EIF2D,
ZNF718, ZNF559, CASP8AP2, HAUS1, POC5, SUPT3H, ZNF644, LINC01473, ZNF502, ZNF264, SNX2, CDC73, GABPA, THUMPD1, ESD, ZNF790, SMC3, CDC23, SCAF11, ALG10B, UBR5, ETAA1, SRSF3, MED30, AQR,
WRN, CKMT2-AS1, DTWD1, SETD2, SCAMP1-AS1, EIF3M, RBL2, USP8, ZBED5, CARF, SENP7, ZSCAN25, ZNF277, SAAL1, AFG2A, ARSK, LINC02021, NPHP3, ZBTB1, SMAD4, ZNF845, MAGOHB, KTN1-AS1, STAG1, SUPT20H,
ZNF660, ARNT, TMEM18, ZNF618, ADAMTS9-AS2, RPL9, RAB3GAP2, DEK, ZNF850, MIER1, RPL35A, ZNF616, PRPF40A, RASA1, DENND4C, ZNF619, ZNF529-AS1, ZNF501, ZNF3, RPL4, FCF1, WDFY1, ZNF43, DNAJC9-AS1, EEF1AKMT3
